ZFP41 (ZFP41 zinc finger protein)
Homo sapiens, ChEA3, GTEx co-expression library

Content: the 300 genes whose expression follows the factor's most closely across GTEx samples

Co-expressed genes (300):
EVI5L, TNPO2, SCAF1, CSTPP1, ARHGAP35, BRD3OS, PODXL2, IQCE, FRS3, FBXL19, DYNC1H1, DCTN1, FBLL1, IP6K1, SPHK2, ABHD8, GATD1, RNFT2, NYAP1, FOXRED2, PNMA3, CCDC184, KIF3A, SMIM10L2B, PPFIA3,
LANCL2, TTLL1, KIF1A, MAP6, MORN4, GRIK5, TCEAL6, CHD5, GRIN2D, SYNGR3, DZIP1, BRSK1, TUBB3, REEP2, ADGRA1, ACOT7, ATXN7L3, CHCHD6, ATCAY, ZDHHC22, ELAVL2, FSD1, BSCL2, MEGF8, PNMA1,
CEP15, CLIP3, FNDC10, ATAT1, MPP2, TCEA2, SHANK1, NALF1, MTA3, PNMA8B, EHMT2, PIN1, PNMA8A, DDA1, ANKRD54, SPTBN2, ABCB9, FAM169A, STMN1, SEZ6L, MAP1A, VPS26B, TRIM37, BTBD2, CACNG7,
FAM234B, ZER1, POLR3H, NAT14, SERP2, ZFHX2, NRSN2, GNL1, ELAVL4, NOL4, MAPK8IP2, PRKAR1B, VAMP2, ARHGAP33, GPRIN1, TTBK1, TCEAL5, PDLIM1, APBA1, TUBB2A, TMEM59L, DNAJB2, BTRC, SEMA4F, PHYHIPL,
GDAP1L1, HSD11B1L, ZNF517, ASIC2, SYT3, VPS37D, SULT4A1, CRMP1, DOC2A, CPLANE2, USP5, LIMK1, SNPH, STMN3, TOLLIP, FAM171A2, CDK20, OTUD7A, SV2A, TCEAL2, BEX1, ERI3, GNAZ, CELF4, B4GALNT4,
NPM2, PPME1, MLST8, DZIP3, SCAMP5, NF2, FBXO41, SYP, AGAP3, LRRC4B, GPRASP3, RPGRIP1L, CEND1, SP100, NAP1L5, ATMIN, GPRASP2, ATP6V0A1, PABPC1L2B, KBTBD6, KNDC1, CASKIN1, PHF24, ATP13A2, ZFR2,
CDIP1, CAMK2N2, KIF3C, ANKRD24, DSCAM, CSMD1, RUNDC3A, USP11, KCNQ2, APC2, AGAP1, NANOS3, ZBTB8B, SLC6A17, PABPC1L2A, GDPD1, KHDC1, BBS5, LINC01574, BNIP2, CLSTN1, MAP9, TYRO3, ELFN2, FAM120A2P,
DOCK3, NAP1L3, GAP43, ADGRL1, CPT1C, FAM241B, DLG2, ATP1A3, SENP3, SLC6A15, FAIM2, MAPT, CNNM1, DEAF1, SEPTIN3, KCNC4, GET1, SOHLH1, CLIP2, SYT13, RAB41, TSPYL4, SLC22A17, L3MBTL2, ZNF667-AS1,
INA, FMN2, GDI1, KCNIP3, UCHL1, SYN1, COL20A1, RAB6B, IL15RA, AP2B1, GNG3, SNCB, BEX3, APBA2, JPH3, SEC61A2, FAM135B, PELI3, KATNB1, ATP6V0E2, PRRT3, AP3B2, CPEB1, MAP3K10, ATG13,
MAP7D2, MAPRE3, PACSIN1, ZNF696, B4GAT1, ARHGDIG, ZSCAN1, TMEM130, TTC9B, TPPP, PI4KA, TLCD3B, SBF1, SRSF12, MIR9-3HG, SEZ6L2, FAM216A, RAC3, DPF1, CHRNB2, GABBR2, LRFN2, BEX2, LINC01930, MAPK10,
GABRA3, SMIM10L2A, DENND6B, CBX6, MAP2, SPTAN1, SVOP, DLX1, LINC01649, PITHD1, CACNA1B, RND2, C14orf132, NUDCD3, MAGEE1, RAB3A, PRRT1, STING1, APBB1, ADGRB1, CEP250, CBX1, MANEAL, CD93, DYNLT2B,
BEX5, ARL3, KIF5C, TAGLN3, ZNF329, MAP1LC3A, RETREG2, PARD6A, SNAP91, L3MBTL1, DSTYK, GDAP1, FAM168A, C1orf216, SRGAP3, TCEAL7, VSTM5, ZNF428, DYNLL2, PTPA, KIF3B, ARHGEF4, NAP1L2, NUDT11, CDK5R1
